epinephrine transport (GO:0048241)
Homo sapiens, miEAA, GO Annotations indirect mature

microRNAs (71):
- hsa-miR-124-3p
- hsa-miR-1272
- hsa-miR-1273h-5p
- hsa-miR-130b-5p
- hsa-miR-1321
- hsa-miR-1322
- hsa-miR-147a
- hsa-miR-148b-3p
- hsa-miR-149-3p
- hsa-miR-1827
- hsa-miR-23a-5p
- hsa-miR-23b-5p
- hsa-miR-24-3p
- hsa-miR-30b-3p
- hsa-miR-30c-1-3p
- hsa-miR-30c-2-3p
- hsa-miR-3122
- hsa-miR-335-5p
- hsa-miR-3689a-3p
- hsa-miR-3689b-3p
- hsa-miR-3689c
- hsa-miR-383-3p
- hsa-miR-3913-5p
- hsa-miR-3929
- hsa-miR-3940-5p
- hsa-miR-3941
- hsa-miR-4275
- hsa-miR-4291
- hsa-miR-4330
- hsa-miR-4445-3p
- hsa-miR-4478
- hsa-miR-4494
- hsa-miR-4507
- hsa-miR-450a-1-3p
- hsa-miR-452-3p
- hsa-miR-4639-3p
- hsa-miR-4649-3p
- hsa-miR-466
- hsa-miR-4672
- hsa-miR-4687-5p
- hsa-miR-4722-5p
- hsa-miR-4728-5p
- hsa-miR-4739
- hsa-miR-4753-3p
- hsa-miR-4756-5p
- hsa-miR-4768-3p
- hsa-miR-499b-5p
- hsa-miR-515-5p
- hsa-miR-519d-5p
- hsa-miR-519e-5p
- hsa-miR-545-3p
- hsa-miR-548al
- hsa-miR-5695
- hsa-miR-6513-5p
- hsa-miR-665
- hsa-miR-6768-5p
- hsa-miR-6779-5p
- hsa-miR-6780a-5p
- hsa-miR-6785-5p
- hsa-miR-6788-5p
- hsa-miR-6799-5p
- hsa-miR-6808-5p
- hsa-miR-6839-3p
- hsa-miR-6856-3p
- hsa-miR-6883-5p
- hsa-miR-6893-5p
- hsa-miR-7106-5p
- hsa-miR-7160-5p
- hsa-miR-887-5p
- hsa-miR-9-5p
- hsa-miR-940
